Organism: Xenopus tropicalis
Source: Alliance of Genome Resources disease annotations
Evidence codes: IEA electronic annotation

Associated genes (1):
- gnb3 (guanine nucleotide binding protein (G protein), beta polypeptide 3): implicated via orthology, IEA based on GNB3 (Hsa)

Disease: congenital stationary night blindness 1H
A congenital stationary night blindness characterized by autosomal recessive inheritance that has material basis in homozygous or compound heterozygous mutation in the GNB3 gene on chromosome 12p13.
Identifier: DOID:0110866
Synonyms: congenital stationary night blindness type 1H; CSNB1H
Parent terms: is a congenital stationary night blindness; is a autosomal recessive disease
